Organism: Mus musculus
Source: miEAA, miRTarBase mature

microRNAs (1):
mmu-miR-146a-5p

microRNA set: NFKB1
